# ZSCAN20 (zinc finger and SCAN domain containing 20)

Organism: Homo sapiens
Source: ChEA3 tissue library, pancreas
Content: genes co-expressed with the factor in samples of this tissue

Co-expressed genes (300):
ZNF112, ASTE1, GRPEL2, ALG10, CCSAP, OSBPL11, RBBP5, NAA35, AFG2B, WDR36, AP4E1, SBNO1, STRBP, RIC1, ZBTB1, LARP4, FBXO28, MIER3, FBXW2, MTNAP1, ZNF845, ZBTB34, EXOC6B, SIRT1, ZNF45,
RP2, ZNF138, SF3A3, OBI1, TPI1P2, PARG, RP11-255H23.2, NUP133, TNPO3, CUL5, TMX3, ZNF107, ZNF625, PRIMPOL, ZNF852, CCNT1, ZNF420, NMD3, PCGF6, HMG20A, INTS2, TRIM23, GTF2E1, RP11-118E9.1, ZNF770,
SMG8, CARNMT1, ZNF227, RPS6KC1, RECQL, SHLD2, CDK8, RAPGEF6, GU182357.5, DCLRE1A, AGPS, DNAJC13, MKLN1, ZW10, FAM220A, RNGTT, RBAK, ZNF2, HSPA4, RP11-463D19.2, RP11-541G7.4, RP11-507K12.1, AQR, AFG1L, SLC25A13,
ZNF614, MEF2AP1, CCNJ, INTS7, NDUFB4P7, CNOT6, CTD-2561J22.2, CASP3, NSMAF, PAQR3, CDK19, RP11-373F14.1, WDCP, ZFP69, ZFX, SCYL2, AP000457.2, AMMECR1L, XKRYP4, XKRYP5, CTC-233O10.1, JADE3, NFXL1, ZNF449, CTC-360J11.6,
RBM12B, ZNF484, IGLVVI-22-1, MRPS16P3, SSX14P, BCL10, GXYLT1, RP1-85D24.4, RBMY1KP, GTF2H1, ZNF92, RP11-108F14.1, DCUN1D4, AGTPBP1, GTF2A1, ABC12-47043100G14.2, AC004866.1, AC005042.1, AC006499.9, AC007322.5, AC008622.1, AC008641.1, AC010518.2, AC010518.3, AC011380.1,
AC012363.1, AC016734.1, AC018902.1, AC022210.1, AC026449.1, AC055866.1, AC063956.1, AC063956.2, AC069499.1, AC073130.2, AC087499.8, AC087651.1, AC091304.1, AC104581.1, AC105009.1, AC126407.1, AC127391.3, AF196972.10, AL049872.1, AL133475.1, AL138751.1, AL158839.1, AL162426.1, AL356135.1, AP001888.1,
CH17-184J24.2, CH17-184J24.3, CH17-184J24.4, CH17-184J24.5, CH17-220P3.1, CH17-220P3.2, CH17-220P3.3, CR759815.1, CR847794.1, CT476828.1, CT476828.10, CT476828.12, CT476828.13, CT476828.14, CT476828.15, CT476828.16, CT476828.17, CT476828.18, CT476828.19, CT476828.2, CT476828.23, CT476828.24, CT476828.25, CT476828.3, CT476828.4,
CT476828.6, CT476828.7, CT476828.8, CT476828.9, CTD-2031P19.4, CTD-3216D2.4, DUX4L1, DUX4L2, DUX4L3, DUX4L5, DUX4L6, DUX4L7, FABP5P13, GPM6BP1, GPM6BP2, GS1-309P15.3, GU182339.12, GU182339.6, GU182343.7, GU182347.12, GU182352.6, GU182353.5, GU182354.3, GU182354.5, GU182355.5,
GU182358.3, HSFY7P, HSFY8P, IGHD1-1, IGHD1-14, IGHD1-20, IGHD1-26, IGHD1-7, IGHD1OR15-1A, IGHD1OR15-1B, IGHD2-15, IGHD2-2, IGHD2-21, IGHD2-8, IGHD2OR15-2A, IGHD2OR15-2B, IGHD3-16, IGHD3-22, IGHD4-11, IGHD4-17, IGHD4-23, IGHD4-4, IGHD4OR15-4A, IGHD4OR15-4B, IGHD5-12,
IGHD5-18, IGHD5-24, IGHD5-5, IGHD5OR15-5A, IGHD5OR15-5B, IGHD6-13, IGHD6-19, IGHD6-25, IGHD6-6, IGHD7-27, IGHV1OR16-2, IGHVII-40-1, IGHVII-46-1, IGHVII-67-1, IGHVIII-22-2, IGHVIII-5-1, IGKV2-36, IGLJ4, MICG, MTND1P1, NMTRS-TGA3-1, RP1-197O17.3, RP1-37N7.7, RP1-66C13.2, RP11-1437A8.2,
RP11-145M9.2, RP11-147B8.2, RP11-157B13.10, RP11-23E10.5, RP11-324E6.8, RP11-366N18.5, RP11-467N20.8, RP11-468N14.8, RP11-481K16.2, RP11-483E23.12, RP11-536P16.11, RP11-552E4.4, RP11-564H18.1, RP11-576N17.6, RP11-586K12.7, RP3-365I19.2, RP4-608O15.3, RP5-1014O16.9, RP5-1021I20.7, RP5-1114G22.1, RP5-1174J21.1, RP5-905H7.6, RP6-166C19.12, RP6-166C19.13, RP6-166C19.15,
RP6-166C19.16, RP6-166C19.17, RP6-166C19.18, RP6-166C19.19, RP6-166C19.20, RP6-166C19.21, RP6-166C19.23, RPL41P1, RPL41P5, SNX3P1Y, ELOCP10, ELOCP34, TRAPPC2P9, TRBD1, TRDD1, TRDD2, TRDD3, TRDJ1, TRIM60P10Y, TSPY7P, USP9YP17, USP9YP22, USP9YP24, VN1R105P, WI2-1043J20.1
